SW13
Homo sapiens, Harmonizome dataset GDSC Cell Line Gene Expression Profiles

Set type: cell line
Association: gene-cell line associations by differential expression of gene across cell lines
Measurement: gene expression by microarray

High expression (225):
DPEP3, ADAMTSL3, MAP2, MTG1, TM7SF2, MLST8, NME3, EPHA7, NEK9, HSD17B10, RPL10L, NME4, CHST7, SAGE1, CEP164, TTC31, ANGEL1, NCBP2, SLC12A4, ZNF410, MICA, ACAT2, IMPACT, SMC1A, EPHA5,
FGD1, USP9X, CDH7, PAK2, UROS, THOC6, CCDC9, ENTPD5, ERBB4, POLR2G, QKI, SRD5A3, H2AJ, HBQ1, ZNF271P, ATP11B, FADS1, TRMT112, ADGRG6, TAF1, MAT1A, FLRT2, TXNL1, ATP2B1, MAGEA10,
NAA10, ARL4A, LRCH3, UTP14A, NTS, CYP51A1, CINP, MVD, DHCR7, FIBP, PCDH9, BUD31, MRPL28, IGF2BP2, BTBD3, CA11, CYP26A1, FDPS, GNL3L, OCRL, STAG2, GSTZ1, MAGEA4, HMGCS1, NDUFB1,
EI24, TUBGCP2, RUBCN, NPM3, TBCCD1, CCDC106, TMEM41B, RAPGEF2, MTCP1, LRRTM4, RFXANK, HSD17B14, PIGZ, ZNF442, ARHGEF9, HOXD1, SLC17A7, LSG1, PARP16, TDP1, GALC, MEOX2, BAD, EGR4, FAM3A,
ELK1, TTLL5, SNW1, BMPR1A, RASSF9, PAFAH1B3, ACACA, NR2F1, MED12, PACS2, BRF1, COL11A1, HCFC1R1, TECPR2, CUL7, ITSN1, TLL2, KCTD7, FDFT1, LRRC20, RBM28, SOHLH2, SENP5, CLCN6, MED8,
VPS8, CDO1, PRX, ARHGAP19, NR2F6, ISYNA1, NDRG3, TEAD4, FAM86C1P, DPAGT1, LSP1, WDR7, VASH1, DBP, UBQLN2, MMS19, CIB2, FBXW4, EIF2B2, DELE1, POMT2, PAX2, SNX19, TDRKH, AGBL2,
MAP3K12, REEP2, TCEAL4, SMARCD3, IFT27, GPRASP3, EIF3A, CDC42BPB, NFYC, CD320, ZMYM3, ERH, SMYD5, TDRD12, ZNF174, TRAPPC12, FHIP2B, PIN1P1, PNMA1, GLI1, GNAI1, SOX2, TTC23, GJA1, PRKCSH,
WDR18, SLC10A3, CNNM1, MUM1, NLGN1, PIGO, PTPN9, CCS, SMO, BTBD1, BBS4, EML1, GFRA4, RBMX2, SPRY2, HMGCR, DNAJC4, MAP6D1, TSC2, FKBP1B, TAF6, MUS81, DLEU1, DPF2, GSTM5,
ABI2, PRKCI, SMAD2, ACLY, BRINP3, ZFYVE9, ELOVL4, ECI1, ZNF580, ATN1, DKFZP564C152, DVL3, CALCRL, MEN1, MCM3AP, RPRD1A, GOT1, TIMM44, MPV17, SLC30A3, AGPAT1, ARL2, SIPA1L1, KDM5C, CSNK2A1

Low expression (146):
- ZNF654 (zinc finger protein 654)
- NACA2 (nascent polypeptide associated complex subunit alpha 2)
- IPCEF1 (interaction protein for cytohesin exchange factors 1)
- CDH11 (cadherin 11)
- PDLIM3 (PDZ and LIM domain 3)
- ANKEF1 (ankyrin repeat and EF-hand domain containing 1)
- GRK4 (G protein-coupled receptor kinase 4)
- ME1 (malic enzyme 1)
- RGS3 (regulator of G protein signaling 3)
- WWP1 (WW domain containing E3 ubiquitin protein ligase 1)
- SMTN (smoothelin)
- NTF3 (neurotrophin 3)
- PIK3R4 (phosphoinositide-3-kinase regulatory subunit 4)
- AVEN (apoptosis and caspase activation inhibitor)
- RANGRF (RAN guanine nucleotide release factor)
- HTR2A (5-hydroxytryptamine receptor 2A)
- MAPKAPK5 (MAPK activated protein kinase 5)
- TANK (TRAF family member associated NFKB activator)
- PTER (phosphotriesterase related)
- TOMM22 (translocase of outer mitochondrial membrane 22)
- TNC (tenascin C)
- PERP (p53 apoptosis effector related to PMP22)
- AOX1 (aldehyde oxidase 1)
- TPCN1 (two pore segment channel 1)
- KLRA1P (killer cell lectin like receptor A1, pseudogene)
- PRKCD (protein kinase C delta)
- OXR1 (oxidation resistance 1)
- FHIT (fragile histidine triad diadenosine triphosphatase)
- CCNJL (cyclin J like)
- CHRNA1 (cholinergic receptor nicotinic alpha 1 subunit)
- PTPN13 (protein tyrosine phosphatase non-receptor type 13)
- MDK (midkine)
- UBAP1 (ubiquitin associated protein 1)
- GLIPR1 (GLI pathogenesis related 1)
- TMEM59 (transmembrane protein 59)
- RBX1 (ring-box 1)
- MTMR12 (myotubularin related protein 12)
- DNAJC13 (DnaJ heat shock protein family (Hsp40) member C13)
- GPX2 (glutathione peroxidase 2)
- GIPC2 (GIPC PDZ domain containing family member 2)
- FMOD (fibromodulin)
- ABCB6 (ATP binding cassette subfamily B member 6 (LAN blood group))
- REPS2 (RALBP1 associated Eps domain containing 2)
- CORO2A (coronin 2A)
- LMAN1 (lectin, mannose binding 1)
- PCTP (phosphatidylcholine transfer protein)
- ZNF41 (zinc finger protein 41)
- TFDP1 (transcription factor Dp-1)
- SUN2 (Sad1 and UNC84 domain containing 2)
- ZNF177 (zinc finger protein 177)
- NT5M (5',3'-nucleotidase, mitochondrial)
- CSN1S1 (casein alpha s1)
- LGALS3BP (galectin 3 binding protein)
- SETD6 (SET domain containing 6, protein lysine methyltransferase)
- SGK2 (serum/glucocorticoid regulated kinase 2)
- PRRC2B (proline rich coiled-coil 2B)
- GALNT3 (polypeptide N-acetylgalactosaminyltransferase 3)
- MAP3K8 (mitogen-activated protein kinase kinase kinase 8)
- NPL (N-acetylneuraminate pyruvate lyase)
- KCNJ8 (potassium inwardly rectifying channel subfamily J member 8)
- IFITM3 (interferon induced transmembrane protein 3)
- GPC5 (glypican 5)
- CASP10 (caspase 10)
- SNCA (synuclein alpha)
- SP100 (SP100 nuclear body protein)
- FBXO21 (F-box protein 21)
- PRSS8 (serine protease 8)
- SLC39A8 (solute carrier family 39 member 8)
- FAM120A (family with sequence similarity 120 member A)
- FRMD4B (FERM domain containing 4B)
- SLC25A30 (solute carrier family 25 member 30)
- ZHX2 (zinc fingers and homeoboxes 2)
- GADD45A (growth arrest and DNA damage inducible alpha)
- MAEA (macrophage erythroblast attacher, E3 ubiquitin ligase)
- ATP8B2 (ATPase phospholipid transporting 8B2)
- ASH1L (ASH1 like histone lysine methyltransferase)
- GTF2E1 (general transcription factor IIE subunit 1)
- EPS8 (EGFR pathway substrate 8, signaling adaptor)
- EPHA4 (EPH receptor A4)
- IL23A (interleukin 23 subunit alpha)
- EPAS1 (endothelial PAS domain protein 1)
- GIMAP5 (GTPase, IMAP family member 5)
- PTX3 (pentraxin 3)
- IGSF3 (immunoglobulin superfamily member 3)
- LAMB1 (laminin subunit beta 1)
- CD47 (CD47 molecule)
- EMP1 (epithelial membrane protein 1)
- CLIC5 (CLIC family member 5)
- OLR1 (oxidized low density lipoprotein receptor 1)
- ERO1B (endoplasmic reticulum oxidoreductase 1 beta)
- ALS2CL (ALS2 C-terminal like)
- LRRN2 (leucine rich repeat neuronal 2)
- THAP9 (THAP domain containing 9)
- SNRNP35 (small nuclear ribonucleoprotein U11/U12 subunit 35)
- STAT5A (signal transducer and activator of transcription 5A)
- NFKBIA (NFKB inhibitor alpha)
- ABCC6 (ATP binding cassette subfamily C member 6)
- RASGRF1 (Ras protein specific guanine nucleotide releasing factor 1)
- THRB (thyroid hormone receptor beta)
- TAGLN2 (transgelin 2)
- FXYD5 (FXYD domain containing ion transport regulator 5)
- GNA13 (G protein subunit alpha 13)
- PPP3CA (protein phosphatase 3 catalytic subunit alpha)
- PITPNB (phosphatidylinositol transfer protein beta)
- AKAP10 (A-kinase anchoring protein 10)
- MCOLN3 (mucolipin TRP cation channel 3)
- PTENP1 (phosphatase and tensin homolog pseudogene 1)
- EDEM1 (ER degradation enhancing alpha-mannosidase like protein 1)
- TNFRSF8 (TNF receptor superfamily member 8)
- ITGB8 (integrin subunit beta 8)
- PTPRM (protein tyrosine phosphatase receptor type M)
- GCNT1 (glucosaminyl (N-acetyl) transferase 1)
- PIAS1 (protein inhibitor of activated STAT 1)
- STARD13 (StAR related lipid transfer domain containing 13)
- IL22RA1 (interleukin 22 receptor subunit alpha 1)
- ALOX5 (arachidonate 5-lipoxygenase)
- DMD (dystrophin)
- TNNT2 (troponin T2, cardiac type)
- RETN (resistin)
- CCDC71 (coiled-coil domain containing 71)
- ASS1 (argininosuccinate synthase 1)
- IFIT2 (interferon induced protein with tetratricopeptide repeats 2)
- TAOK3 (TAO kinase 3)
- STX6 (syntaxin 6)
- GPR21 (G protein-coupled receptor 21)
- USH1C (USH1 protein network component harmonin)
- RPH3AL (rabphilin 3A like (without C2 domains))
- IQCH (IQ motif containing H)
- LOC157562
- S100A11 (S100 calcium binding protein A11)
- PDGFRB (platelet derived growth factor receptor beta)
- CYP1A2 (cytochrome P450 family 1 subfamily A member 2)
- TXNIP (thioredoxin interacting protein)
- H1-6 (H1.6 linker histone, cluster member)
- HYI (hydroxypyruvate isomerase (putative))
- EXPH5 (exophilin 5)
- MAP3K13 (mitogen-activated protein kinase kinase kinase 13)
- S100A4 (S100 calcium binding protein A4)
- PCDH11X (protocadherin 11 X-linked)
- STK17B (serine/threonine kinase 17b)
- GRIN1 (glutamate ionotropic receptor NMDA type subunit 1)
- SLCO1B1 (solute carrier organic anion transporter family member 1B1)
- SEPTIN9 (septin 9)
- TCL6 (T cell leukemia/lymphoma 6)
- NUP58 (nucleoporin 58)
- BICD2 (BICD cargo adaptor 2)
